Organism: Homo sapiens
Source: miEAA, NPInter precursor

microRNAs (2):
hsa-mir-148a hsa-mir-148b

microRNA set: COX7B
